Organism: Candidozyma auris
Source: Gene Ontology annotations
Aspect: biological process
Evidence codes: IEA electronic annotation

Genes annotated directly (1):
- B9J08_004307: acts upstream of or within, IEA

Further genes annotated to more specific terms (21):
- RAD51 (recombinase RAD51)
- B9J08_005144
- B9J08_001348
- B9J08_003740
- B9J08_004166
- B9J08_000907
- B9J08_001075
- B9J08_002497
- B9J08_004086
- B9J08_001890
- B9J08_001616
- B9J08_003424
- B9J08_000499
- B9J08_000488
- B9J08_003387
- HRR25 (serine/threonine protein kinase HRR25)
- B9J08_000074
- B9J08_005411
- B9J08_001230
- B9J08_004791
- B9J08_002521

GO term: meiosis I
The first meiotic nuclear division in which homologous chromosomes are paired and segregated from each other, producing two haploid daughter nuclei.
Identifier: GO:0007127
Synonyms: meiosis I nuclear division
Parent terms: is a meiosis I cell cycle process; is a meiotic nuclear division
Child terms with annotated genes: reciprocal meiotic recombination (12); dynein-driven meiotic oscillatory nuclear movement (1); homologous chromosome segregation (9)
